Organism: Homo sapiens
Source: DGIdb

Targets (11):
- COMT (catechol-O-methyltransferase): PharmGKB
- CYP1A2 (cytochrome P450 family 1 subfamily A member 2): PharmGKB
- CYP2B6 (cytochrome P450 family 2 subfamily B member 6): PharmGKB
- CYP2C19 (cytochrome P450 family 2 subfamily C member 19): PharmGKB
- CYP2C9 (cytochrome P450 family 2 subfamily C member 9): PharmGKB
- CYP3A4 (cytochrome P450 family 3 subfamily A member 4): PharmGKB
- CYP3A5 (cytochrome P450 family 3 subfamily A member 5): PharmGKB
- NR1I3 (nuclear receptor subfamily 1 group I member 3): DTC
- OPRD1 (opioid receptor delta 1): agonist; ChEMBL, TdgClinicalTrial
- OPRK1 (opioid receptor kappa 1): agonist; ChEMBL
- OPRM1 (opioid receptor mu 1): agonist; ChEMBL, PharmGKB, TEND, TdgClinicalTrial

Compound: OXYMORPHONE
